Organism: Mus musculus
Source: miEAA, miRWalk Organs mature

microRNAs (15):
- mmu-miR-27b-3p
- mmu-miR-16-5p
- mmu-miR-133a-3p
- mmu-miR-138-5p
- mmu-miR-320-3p
- mmu-miR-199b-3p
- mmu-miR-122-5p
- mmu-miR-15b-5p
- mmu-miR-208a-3p
- mmu-miR-322-5p
- mmu-miR-21a-5p
- mmu-miR-206-3p
- mmu-miR-494-3p
- mmu-miR-1a-3p
- mmu-miR-195a-5p

microRNA set: Heart
